Structure: epipharynx primordium
Species: Drosophila melanogaster
Database: Alliance of Genome Resources curated wild-type expression
Description: A(n) primordium that develops into some embryonic/larval epipharynx. It develops from some clypeo-labral primordium.
Identifier: FBbt:00004201
Parent terms: is a developing embryonic structure; is a primordium; is a anterior ectoderm derivative; part of late extended germ band embryo; part of dorsal closure embryo

Genes expressed here (16):
- bab2 (bric a brac 2): (embryonic stage 12, RNA in situ); (embryonic stage 11, RNA in situ)
- CG31808 (uncharacterized protein): (embryonic stage 11, RNA in situ); (embryonic stage 12, RNA in situ)
- CG32855 (uncharacterized protein): (embryonic stage 12, RNA in situ); (embryonic stage 11, RNA in situ)
- croc (crocodile): (embryonic stage 11, RNA in situ); (embryonic stage 12, RNA in situ)
- dar1 (dendritic arbor reduction 1): (embryonic stage 11, RNA in situ); (embryonic stage 12, RNA in situ)
- dpp (decapentaplegic): (embryonic stage 10, RNA in situ) PMID:15385159
- Dyro (Dpt-YFP repressor by overexpression): (embryonic stage 12, RNA in situ); (embryonic stage 11, RNA in situ)
- Exn (Ephexin): (embryonic stage 12, RNA in situ); (embryonic stage 11, RNA in situ)
- fd102C (forkhead domain 102C): (embryonic stage 4, RNA in situ) PMID:14745961
- foxo (forkhead box, sub-group O): (embryonic stage 12, RNA in situ); (embryonic stage 11, RNA in situ)
- GlcAT-I (Glucuronyltransferase I): (embryonic stage 11, RNA in situ); (embryonic stage 12, RNA in situ)
- gt (giant): (embryonic stage 6, RNA in situ) PMID:15385159; (embryonic stage 7, RNA in situ) PMID:15385159
- Meltrin (meltrin): (embryonic stage 12, RNA in situ); (embryonic stage 11, RNA in situ)
- nub (nubbin): (embryonic stage 12, RNA in situ); (embryonic stage 11, RNA in situ)
- RnrS (Ribonucleoside diphosphate reductase small subunit): (embryonic stage 11, RNA in situ); (embryonic stage 12, RNA in situ)
- Shrm (Shroom): (embryonic stage 12, RNA in situ); (embryonic stage 11, RNA in situ)
